spermatid nucleus elongation
Bos taurus, Gene Ontology annotations

The change in shape of the spermatid nucleus from a spherical structure to an elongated organelle, during the latter part of spermatid differentiation.

Identifier: GO:0007290
Synonyms: spermatid nuclear elongation
Parent terms: is a nucleus organization; part of spermatid nucleus differentiation
Aspect: biological process
Evidence codes: IBA biological aspect of ancestor; IEA electronic annotation; ISS sequence or structural similarity

Genes annotated directly (1):
- TNP1 (transition protein 1): involved in, ISS; IBA; IEA
